Tbc1d14
Mus musculus, miEAA, miRTarBase mature

microRNAs (2):
- mmu-miR-223-3p
- mmu-let-7b-5p
